# SMN-Sm protein complex

Organism: Homo sapiens
Source: Enrichr library Jensen COMPARTMENTS
Set type: proteins located in a subcellular compartment
Resource: http://compartments.jensenlab.org/

Genes (16):
DDX20, GEMIN2, GEMIN4, GEMIN6, GEMIN7, GEMIN8, SMN1, SMN2, SNRPB, SNRPD1, SNRPD2, SNRPD3, SNRPE, SNRPF, SNRPG, STRAP
